# cell cycle comprising mitosis without cytokinesis

Organism: Rattus norvegicus
Source: Gene Ontology annotations
Aspect: biological process
Evidence codes: ISO sequence orthology; ISS sequence or structural similarity

A mitotic cell cycle in which mitosis is completed but cytokinesis does not occur, resulting in a cell containing multiple nuclei each with a chromosomal complement of the original ploidy (usually 2N).

Genes annotated directly (1):
- E2f8 (E2F transcription factor 8): involved in, ISS; ISO

Further genes annotated to more specific terms (1):
Ercc1

Identifier: GO:0033301
Parent terms: is a mitotic cell cycle
Child terms with annotated genes: syncytium formation by mitosis without cytokinesis (1)
